Organism: Homo sapiens
Source: Harmonizome dataset PFOCR Pathway Figure Associations 2023
Set type: pathway

Genes (68):
IFNA21 TLR7 IRF3 PIAS3 MAP3K7 IFNA2 IFNA17 PIAS4 IFNA5 TLR4 SPP1 STAT2 CXCR3 TNFRSF17 RIGI STAT3 FCGR2B IRF9 IRF1 IFNA6 TNFSF13 CXCL11 PIAS1 AZI2 IFIH1
ZBP1 SOCS1 IFNW1 CXCL12 IFNK IFNA13 TIRAP IRF7 TNFSF11 IRF4 TLR3 TRAF3 SOCS3 CXCL10 CXCR4 TNFAIP3 IFNA14 IFNAR2 TRADD IFNA4 IKBKB TNFSF4 IRF2 IFNA8 MYD88
RIPK2 TLR9 IKBKE TYK2 TANK FADD TBKBP1 CXCL9 IFNA10 NRP1 TLR8 IFNA1 IFNA7 IFNA16 TNFRSF13C IRF8 PDC PIAS2

Set: PMC3060320__F2
Schematic illustration of signalling within the type I interferon (IFN) system (Pathway Figure Optical Character Recognition, )
Study: PMC3060320
Link: https://pfocr.wikipathways.org/figures/PMC3060320__F2.html
